IL2RG (Homo sapiens): relations recorded in MSigDB transcription factor motif sets

IL2RG has its expression controlled by ELK1; MECOM; NR1H4; PAX4.